# Townes-Brocks syndrome

Organism: Caenorhabditis elegans
Source: Alliance of Genome Resources disease annotations
Evidence codes: IEA electronic annotation

A syndrome that is characterized by imperforate anus, dysplastic ears often associated with sensorineural and/or conductive hearing impairment, and thumb malformations.

Associated genes (1):
- sem-4 (Spalt-like protein sem-4): implicated via orthology, IEA based on SALL1 (Hsa), Sall1 (Mmu), salm (Dme), salr (Dme)

Identifier: DOID:0050887
Synonyms: anal-ear-renal-radial malformation syndrome; deafness-imperforate anus-hypoplastic thumbs syndrome; imperforate anus-hand and foot anomalies syndrome; imperforate anus with hand, foot, and ear anomalies; REAR syndrome; renal-ear-anal-radial syndrome
Parent terms: is a autosomal dominant disease; is a sensorineural hearing loss; is a imperforate anus; is a syndrome; is a Multiple Abnormalities
